alcohol dehydrogenase (NAD+) activity
Candida albicans SC5314, Gene Ontology annotations

Catalysis of the reaction: an alcohol + NAD+ = an aldehyde or ketone + NADH + H+.

Identifier: GO:0004022
Synonyms: aldo-keto reductase (NAD) activity
Parent terms: is a alcohol dehydrogenase [NAD(P)+] activity
Child terms with annotated genes: L-iditol 2-dehydrogenase (NAD+) activity (1); aryl-alcohol dehydrogenase (NAD+) activity (3); indole-3-acetaldehyde reductase (NADH) activity (1)
Aspect: molecular function
Evidence codes: IBA biological aspect of ancestor; IGI genetic interaction; ISS sequence or structural similarity

Genes annotated directly (3):
- ADH1 (Adh1p): enables, IGI with SGD:S000004918, SGD:S000004688, SGD:S000005446 PMID:8686375; ISS PMID:8686375; ISS PMID:1777830; IBA
- ADH2 (alcohol dehydrogenase): enables, IBA
- FDH3 (bifunctional alcohol dehydrogenase/S-(hydroxymethyl)glutathione dehydrogenase): enables, IBA

Further genes annotated to more specific terms (5):
CAALFM_C703350CA, CSH1, IFD6, LPG20, XYL2
